Transcription factor: SIX3 (SIX homeobox 3)
Species: Homo sapiens
Database: ChEA3 tissue library, retina
Content: genes co-expressed with the factor in samples of this tissue

Co-expressed genes (300):
WASF1, ATAT1, HNRNPUL2, SHISA7, SEPTIN3, PIP4K2B, FAM131B, FGFBP3, GNG2, TUBA1A, H2BW2, TEX14BP, UBE2E3, GPR173, NUDT11, SEZ6L, SNCA, ELAVL3, STMN2, PNMA1, MARCKSL1, RP11-182J1.14, EFNB3, CACNG4, TRO,
BCL9, TMSB15A, C14orf132, VANGL2, TSPYL4, TMEM121B, CPSF7, NCAN, NXF4, EBF3, HNRNPA1, MLLT11, NOVA2, CRABP1, DACH2, RBFOX2, IRX2, TMEM198B, FYN, SYNGAP1, RFPL4B, FXYD6, PBX2, NKAIN1, TMEM35A,
NSG1, PKIA, CALM2, POU2F2, NAGK, ZNF384, TMSB15B, PABPN1, SLC7A3, ZHX2, POU4F1, RBPMS2, STMN1, MAGED4, MTCYBP21, GAP43, GTF2IP4, TFAP2D, DNMT3B, CELF5, CD24, MEX3A, DRP2, CHRNB3, MAGED4B,
SMARCE1, BARHL2, INA, PSD2, GDPD2, ZFTA, RTL5, TMEM178A, ISL1, HMGN2P15, FXYD7, DYNC1I2, ZNF711, EOMES, TOX, CBLN2, XPR1, MACROH2A2, UPF3A, CUX2, CNR1, CD200, TLE4, ZCCHC12, MTND6P21,
SMIM18, HMGB3, MAGEE2, NCOA5, CENPVL1, RP11-141O19.1, PHC1, DCAF7, NLGN3, MSL1, NALF2, REEP1, RBPMS, DTX4, FNDC5, RBM4B, CDC16, NXF2B, SALL2, RP11-79D8.2, KCNE5, CRMP1, RTN1, CNIH2, HMGCS1,
PRRT2, VSIG10L, LPAR2, ARHGAP33, JPH4, GTF2IP1, SCUBE3, SBK1, RIMS3, CHKB, LUC7L, P2RX3, TEKT1, STX7, DNALI1, HNRNPD, ZCCHC18, GABBR1, FSTL4, PAX6, KIAA0408, FNBP1L, MSANTD3-TMEFF1, SMARCD1, MAP6,
HNRNPA1L2, CERK, LUC7L3, SPIN1, POU6F2, RIT2, SSBP3, FUS, NHLH2, LLNLR-285B5.1, KLF7, MSTN, AC108448.2, POGZ, ZC2HC1A, RABL2A, TOX2, DCX, FKBP1B, HSBP1, TAC1, OLFM1, CDH20, LRRC55, RNF44,
FOXN4, PCDH19, IFT27, LRRN3, CTB-167G5.7, ELAVL2, NMNAT2, ALPK3, MEAF6, NOVA1, ADAM1A, EBF1, RP11-385J1.3, HNRNPA3, ZNF618, DPYSL5, ADAMTS18, ZMAT1, VASH2, CHAMP1, ADAM11, HNRNPDL, GDPD3, MTCL2, CPNE4,
RAB28P5, ZIC3, RBM17, CCNA1, ARGLU1, STMN4, CNOT8, MAPT, ARK2C, ING4, ZNF804A, CTC-278L1.1, CTNND2, MAGEA8, HCN3, ISLR2, YWHAQ, KIF5C, SCRT2, EIF3L, RTL6, GDAP1L1, RTF1, MORF4L1, ULK2,
IGLON5, GDI1, CSRNP2, CPNE9, GPR161, YPEL1, BNIP3P9, ZNF300, KLHL14, ONECUT2, EDC3, SMARCD3, GRIA2, HMGCR, THBS3, RP5-981L23.2, NREP, AGPAT4, CLK2, RP11-57G22.1, ZNF738, SOX2, SEMA6A, RP11-434D2.9, PI4KAP2,
CDK5RAP3, ZMIZ1, TMTC2, PTPRO, ATL1, SLC18A2, CIMIP1, ZNF521, TMEM169, SPIN3, PJA1, RBM5, GAB2, CTD-3018O17.5, PATZ1, RP11-798K23.5, NLGN2, DLG3, PLCG1, PAK5, EIF4G2, DDX39B, PPP1R14C, ASXL3, ARHGAP21,
KLHL1, MAGOH2P, GSTA4, RP11-949J7.8, MAT2A, IPMKP1, ZC4H2, CTD-2542C24.3, RP11-293D9.2, MSH5-SAPCD1, PIRT, TRIM45, ZNF512, MATCAP1, SLC25A14, CCDC184, EFNB2, ZNF664, PTCH1, ELAVL4, AC006115.6, PNN, ERV3-1, SLC7A10, TUBB
